Organism: Mus musculus
Source: DoRothEA, low-confidence levels D and E
Confidence scale: A (highest, curated) to E (lowest, predicted from motifs or co-expression)

Confidence E, positive mode of regulation (244):
Patz1 Nme5 Cdon Exd2 Tmem8b Sema4g Asb16 Plekha5 Stk33 Garnl3 Sufu Bbx Cand2 Rabgap1 Mta3 Patj Rps6ka6 Lonp2 Sarm1 Fan1 Cd47 Irak1bp1 Lclat1 Zswim5 Chad
Drosha Trp53bp1 Itga3 Atxn1 Zfp711 Nfix Rad50 Bhlhe41 Usp28 Kank1 Usp19 Tfdp2 Rprd2 Acp6 Scai Zfp236 Agbl2 Zfp382 Adgra3 Tnrc6a Cdkl5 Rcan3 Lrp5 Tspoap1 Rrp9
Tnrc18 Dennd2b Tmbim1 Rbfox2 Zmym3 Abi2 Tub Dop1a Mical3 Col4a5 Klf12 Msi2 Nlrc3 Ccdc8 Vps13c Aff3 Bmf Prepl Caps2 Tmem25 Strbp Arid1b Ninl Bcl7a Atp7b
Ift140 Sall2 Pxmp4 Pbx1 N4bp2 Ttc28 Wdr35 Vwa8 Lurap1 Arhgef9 Tti1 Scpep1 Dzip3 Numa1 Ldlrad4 Cbfa2t2 Trappc9 Zfy1 Stox2 Sobp Tmem164 Gga2 Zfp618 Zfp462 Taok3
Zfp532 Map4k2 Epg5 Slc45a3 Ago1 Zfy2 Orc4 Ankmy2 Dock7 Nipal3 Trim66 Fbxl22 Megf8 Rcor3 Lmln Rabgap1l Akap9 Nr3c2 Ggt7 Mllt3 Gpld1 Wdr31 Zc3h12b Vangl2 Rab26
Samd12 Nbea Ppp1r9a Lrba Cfap418 Clasp1 Fam168a Dnmt3a Slc25a12 Ric3 Ccdc88a Gnb5 Wdr17 Magee1 Myo9a Evc Nhlrc3 Hltf Tlk1 Prrt2 Pgr Pced1b Septin6 Epm2aip1 Pex11a
Smarca2 Mtmr11 Maged2 Synj2bp Nek9 Gng7 Srgap3 Ncoa2 Traf5 Myo5c Cc2d2a Tmem135 Tctn1 Nrep Sidt1 Ptgfrn Zmat1 Ppm1h Ttc8 Agl Scrn1 Dlg3 Zfp821 Cplane1 Pfkm
Smim8 Ptprj Carf Dnaaf9 Psma7 Cyb5rl Mpv17l Foxp2 Naa40 Mphosph9 Ccdc136 Raver2 Ccdc191 Abca2 Vps13a Bcl9 Prr12 Sspn Klc4 Syne1 Meis2 Shank2 Efcab12 Arhgef10l L3mbtl1
Fam78b Kat6b Rnf207 Cacnb4 Cxxc4 Heatr6 Pomp Ralgps1 Napepld Rere Crmp1 L2hgdh Dusp19 Cnnm3 Atf7ip Marchf8 Vps45 Tet1 Tbc1d4 Dcbld2 Eif1 Tmed4 Astn2 Dag1 Ctps2
Erlin2 Zfp334 Cyfip2 Ivd Ptpn4 Acsf2 Kbtbd4 Cltb Chd6 Gsap Col9a2 Phkb Ints3 Hcn3 Col16a1 Col4a4 Lrp6 Klhl3 Tnrc6b

Transcription factor: Zfp827 (zinc finger protein 827)
